# abnormal anterior-posterior axis, curved dorsal

Organism: Xenopus tropicalis
Source: Xenbase phenotype annotations

Any abnormal anterior-posterior axis that is curved dorsally.

Genes whose perturbation gives this phenotype (6):
- actr6 (ARP6 actin related protein 6 homolog): morpholino injection PMID:17112317
- calhm2 (calcium homeostasis modulator 2): morpholino injection PMID:17112317
- dynll1 (dynein light chain LC8-type 1): morpholino injection PMID:17112317
- heatr5b (HEAT repeat containing 5B): morpholino injection PMID:17112317
- pdss2 (decaprenyl diphosphate synthase subunit 2): morpholino injection PMID:17112317
- serpina3 (serpin peptidase inhibitor, clade A (alpha-1 antiproteinase, antitrypsin), member 3): morpholino injection PMID:17112317

Identifier: XPO:0103602
Synonyms: curved dorsal anterior-posterior axis
